Gene list: PMC2938097__F6
Species: Homo sapiens
Database: Harmonizome dataset PFOCR Pathway Figure Associations 2023
Description: TNF/Fas/TRAIL signaling pathway (Pathway Figure Optical Character Recognition, )
Study: PMC2938097
Link: https://pfocr.wikipathways.org/figures/PMC2938097__F6.html
Set type: pathway

Genes (13):
FAS, HSPA9, FAF2, CRADD, DAXX, TRAF2, RIPK2, DEDD, TNF, TNFSF13, DAPK3, FAF1, HDAC7
